GO term: antifungal humoral response
Species: Rattus norvegicus
Database: Gene Ontology annotations
Description: An immune response against a fungus mediated through a body fluid. An example of this process is the antifungal humoral response in Drosophila melanogaster.
Identifier: GO:0019732
Parent terms: is a antimicrobial humoral response; is a defense response to fungus
Aspect: biological process
Evidence codes: IEA electronic annotation; ISO sequence orthology

Genes annotated directly (3):
- Fam3a (FAM3 metabolism regulating signaling molecule A): involved in, IEA
- Il36rn (interleukin 36 receptor antagonist): involved in, IEA; ISO
- Rarres2 (retinoic acid receptor responder 2): involved in, IEA
